ZNF491 (zinc finger protein 491)
Homo sapiens, ChEA3 tissue library, endocrine glands

Content: genes co-expressed with the factor in samples of this tissue

Co-expressed genes (300):
MTCO1P19, AL049758.2, REG4, RS1, TRIM15, DYNLL1P1, SNRPCP10, DASS-312M4.10, TRIM60P14, RCC2P8, CTC-518B2.8, C8orf89, NDUFS5P5, RP1-39G22.4, RP4-730K3.3, GAPDHP45, RP4-604A21.1, RP11-760D2.10, RP1-232L24.2, OR4C4P, MPRIPP1, TAC3, KNOP1P5, KCTD9P4, AE000660.4,
RP11-757G14.3, SNRPCP9, RP11-1082L8.1, RP11-325E14.2, RP11-169K19.1, OR7D1P, BLOC1S2P1, OR7E128P, KHDC1P1, MORF4L2P1, MYO1A, RPSAP40, RP11-807H22.5, RP4-675G8.3, RP11-718L23.1, OR7C1, MTND5P8, AC018696.1, CH17-262O2.1, RP11-211A18.1, SPINT4, TMEM81, OR7E24, RP1-66C13.4, CYMP,
RPL19P11, MTND2P24, LA16C-60G3.6, OR52P1, RP11-1042B17.1, CFAP65, RP11-546B8.3, RP11-1267H10.2, HSPD1P16, CGB2, RPL12P17, TMEM31, SPRR2B, HNRNPCP9, SATL1, RP11-230C9.1, FAM133CP, ATP5MC2P3, GAST, RP11-309P22.1, CDK2AP2P1, KATNBL1P6, SLC25A6P2, MAGEC1, UFSP1,
MPPED1, RPL7L1P10, RPL12P35, RP11-586K12.13, RP11-147K6.2, HBZP1, H2BP6, EIF2S3B, DBIL5P, HS6ST1P1, MRPL53P1, RP11-366M4.11, AC159540.14, AKR1B10P2, GZMM, ZNF230, MRPL30P1, AC243734.1, RPL12P21, HAUS6P1, SESN1, COX5BP6, RP11-454P7.3, SLC25A5P2, MAGEB3,
NOP56P1, AC114812.5, RP1-182O16.2, MTND4P10, RP4-614C10.3, THAP12P9, RP11-574M7.1, MTND5P29, NCCRP1, HMGN1P18, YY2, ZNF354A, AC092580.1, FAR2P4, HMGB1P31, SHISA3, ZNF763, SRP72P1, SLC25A5P8, BTF3P12, OR7E117P, ANP32CP, MOCS1, KLK9, TPMTP1,
RP11-452G18.1, RP11-1084A12.1, KRT8P20, ZNF34, AWAT2, FABP1, AC005262.4, ZNF565, ZNF25, FBXL9P, PSORS1C2, NUTF2P6, CEMP1, CEACAM3, BCL6B, STK24P1, ALPG, AHRR, FKBP6, SRSF12, AP000357.4, MTND2P38, RPS2P2, TNPO1P3, CNN2P6,
DHDH, GDI2P1, SLC1A7, FAM86HP, DKKL1, CLYBL, FAM90A1, RP3-375P9.2, SMYD5, PNMA5, GOLGA8H, KIAA1586, PARS2, DUXA, JRKL, KLK6, SLITRK3, RAB39B, FBXO22, GGACT, GPR37, RP11-475I24.1, HROB, MCAT, SLC25A6P5,
TSHZ1, ST7L, ITLN1, RPL21P110, RPS5P7, NUS1P1, SP6, RP11-571F15.2, CH17-264B6.4, GNRH2, AGTR2, GATB, AIFM2, BTD, SLC9A8, RP11-763B22.7, RP11-713C19.2, FDPSP4, HBE1, CA9, MTND2P8, CCDC152, PLAC8L1, PRSS55, RPL23AP38,
GLULP4, SNRPCP2, SLC6A5, MTND5P7, PLA2G5, MTND5P6, RP13-228J13.5, RP11-12A20.7, ZC2HC1A, C1GALT1P2, DUSP8P5, RNF113A, PLAAT5, RP11-927P21.5, TIMCCP1, FRMD8, RP11-466F5.4, TUBAP1, TYRP1, AC006538.4, LIPT2, GAGE12J, PIMREG, PHF5A, FANCE,
ZNF778, ZNF79, RP11-78H18.2, GHC-210E9.2, PLIN2, POLH, SRSF10, AC145212.1, PDPN, EIF4BP3, DDIT3, FAM120B, P2RY14, KCNA4, GTF2B, AP002884.2, TOP3BP1, LSM3P3, NOTUM, NPM1P19, ARFIP2, PKD1L3, KIAA0753, RTL4, ROPN1L,
SLX4IP, CNPY1, HMGCL, NTS, RNMT, CTC-359D24.3, MEIS3P2, LEFTY2, RP11-416L21.2, CALM2P4, AC011043.2, AC011841.1, ST3GAL3, PRPF4, TMCC1, SARS2, CCDC33, FKBP9P1, ZFR, TCF12, SIGMAR1, ZSCAN12P1, SNAPC2, RAB9B, GAPDHP31,
LGALS13, ADRA2A, MPND, HPS4, REM1, ITLN2, SUPT16HP1, RPS17P13, MTCH2, C14orf93, ADAMTS7P3, RP1-190J20.2, NR2C1, ZNF324, CASTOR2, CLEC4D, VTA1, MTND4LP5, TPRA1, COL20A1, RPS4XP1, ZFHX2, TMEM144, WRAP73, NPIPB6
